Pathway: Chlorphenamine H1-Antihistamine Action
Species: Mus musculus
Database: PathWhiz, Enrichment Map gene sets
Identifier: PW057579
Note: members projected from human orthologs

Genes (8):
Hrh1, Gnaq, Itpr1, Plcb1, Gnb1, Gng2, Nfkb1, Prkcb
